Organism: Schizosaccharomyces pombe
Source: PomBase single-locus phenotype annotations

Genes whose perturbation gives this phenotype (3):
- mis18 (kinetochore protein Mis18): mis18-262 (amino_acid_mutation, Not assayed or wild type, Chromatin immunoprecipitation experiment) PMID:28904333
- hrp1 (CENP-A chaperone, CHD family Hrp1): hrp1delta (deletion, Chromatin immunoprecipitation experiment) PMID:28904333
- rpb1 (DNA-directed RNA polymerase II subunit Rpb1): rpb1-CTD-S7A(r5-r29) (amino_acid_mutation, Not assayed or wild type, Chromatin immunoprecipitation experiment) PMID:30652128

Phenotype: decreased protein localization to chromatin at centromere outer repeat
A cell phenotype observed in the vegetative growth phase of the life cycle in which the localization of a protein to chromatin at centromere outer repeat regions is decreased.
Identifier: FYPO:0006818
Synonyms: decreased protein localisation to chromatin at centromere outer repeat; decreased protein localization to chromatin at centromere otr; decreased protein localization to chromatin at centromere outer repeat during vegetative growth; reduced protein localization to chromatin at centromere outer repeat
Parent terms: is a decreased protein localization to chromatin during vegetative growth
